# cellular response to salt (GO:1902075)

Organism: Drosophila melanogaster
Source: FlyEnrichr library GO Biological Process GeneRIF
Set type: genes linked to the term through PubMed papers that mention both

Genes (18):
192347, Corp, cpx, daw, dpp, Gadd45, Gr2a, Ire1, lok, mir-bft, Nha1, Nha2, norpA, p53, ppk19, sano, Sumo, Syb
